Organism: Rattus norvegicus
Source: Gene Ontology annotations
Aspect: molecular function
Evidence codes: IBA biological aspect of ancestor; IEA electronic annotation; IMP mutant phenotype; ISO sequence orthology; ISS sequence or structural similarity; TAS traceable author statement

Genes annotated directly (13):
- Bst2 (bone marrow stromal cell antigen 2): enables, ISS; IBA; ISO
- Fetub (fetuin B): enables, ISS; IBA; ISO
- Lxn (latexin): enables, IBA; IEA; ISO
- Mims1 (mitochondrial inner membrane scaffold 1): enables, ISO
- Ngf (nerve growth factor): enables, ISS; ISO
- Rarres1 (retinoic acid receptor responder 1): enables, IBA; IEA
- Reck (reversion-inducing-cysteine-rich protein with kazal motifs): enables, IEA; ISO
- Spock1 (sparc/osteonectin, cwcv and kazal like domains proteoglycan 1): enables, IEA; ISO
- Spock3 (SPARC/osteonectin, cwcv and kazal like domains proteoglycan 3): enables, IBA; ISO
- Timp1: enables, TAS PMID:12388255; IEA; ISS; IBA; 1 more
- Timp2: enables, IMP PMID:15901773; IEA; IBA; ISO
- Timp3: enables, IEA; IBA
- Timp4: enables, IEA; IBA

GO term: metalloendopeptidase inhibitor activity
Binds to and stops, prevents or reduces the activity of metalloendopeptidases, enzymes that catalyze the hydrolysis of nonterminal peptide bonds in a polypeptide chain and contain a chelated metal ion at their active sites which is essential to their catalytic activity.
Identifier: GO:0008191
Parent terms: is a endopeptidase inhibitor activity
